# PMC8664294-elife-70992-supp2.xlsx-D Venn-p1 CHIR Up

Organism: Homo sapiens
Source: Enrichr library Rummagene signatures
Set type: gene sets mined from supplementary tables of open-access papers
Resource: https://rummagene.com/

Labelled up (1257):
SNN, FABP5, PCSK2, NDUFA10, CSF1, JPT1, CHAC2, CYB5B, MARK1, VNN1, RCBTB2, DHDDS, COL4A5, VBP1, PFKFB2, KLHL14, ADAM15, SMARCC2, SCD, ARHGEF37, PLXNB1, CLIC5, MYRIP, MICU2, ING5,
SAP30BP, MRPL15, RNF141, DNAAF4, PDE7A, SMS, TMEFF2, HPGD, VPS8, FKBP1C, LRRC8B, SLC25A29, EEIG1, SCAMP3, TNXB, TMEM229A, TTLL5, XIRP2, PCDHA11, EFCAB14, CD82, MID1, SH3GLB1, ITPKA, GMFB,
UXS1, ATP6V1E1, CYP7B1, DMTN, LTV1, NEDD9, WASHC2A, PLCG1, SLC38A1, TRIB3, ANKH, DNAJC13, LRMDA, TNFSF18, RIOK3, LBH, NOS2, RPS28, NRP2, CLDN5, PREX1, RPL12, PDF, WNT5A, TIPIN,
MSX1, PSMG1, EIF3I, EBF1, CISD1, MKNK1, NDUFA9, CPTP, CRYL1, NID1, TJP2, RHBDF2, MVK, AP1B1, LRATD1, BZW2, MRPL37, PPP2R5A, HYAL2, CBLN1, UCP1, SNX3, CTNNBIP1, NR2F2, CCNG1,
ZNG1A, EPHA2, DHODH, SLC25A13, TSN, KCNK6, ATG4A, SOX11, GABRA6, MYH10, TUBB3, LSR, GREB1L, COX10, FLT4, NDUFAF4, BLCAP, METTL4, LPCAT2, SMG5, CTSH, DCTPP1, ADM, PCDH19, RUBCN,
NINJ1, GET4, ELOVL6, VAT1, FRZB, SLC23A2, DCC, HOXB5, PITHD1, RHOG, CYP46A1, NAGK, SORBS2, RPS27A, RAB3D, ASGR1, ANXA6, TUBB6, MCTP2, TAFA4, RCOR1, TCF7, FAM162B, NSUN2, IFT57,
ARVCF, PRTG, RSL1D1, RASGRP3, LAMC3, NPM1, WWP1, APOO, SLC17A5, RNASEK, MADCAM1, SCUBE1, RELB, TIMM44, DNAJC15, TMEM97, ITPRID2, APLP2, GDPD5, QPCT, TIFA, ARHGEF7, BAG1, TMEM71, ZNF267,
CYP1B1, GRPEL2, ACAD11, CFAP47, SDAD1, TIAM1, CHST1, NCALD, IFFO1, MBNL3, NADSYN1, NT5E, SALL4, HOXD1, CCSAP, S1PR1, PRRX1, SELENOS, NTS, ARHGAP25, SKAP1, COL13A1, CAV1, SLC18A1, PPM1F,
GPD1L, TRAPPC2L, SMAD1, CLGN, PKD1L1, RTRAF, TMEM74B, NDNF, ATL1, HAP1, CCL2, EIF3J, SACK1D, DIPK2B, LY96, RPL4, APLN, PES1, MFNG, ECHS1, PMM2, TMEM255B, TAF1B, VAMP8, RPUSD4,
COA8, AMD1, CTSV, VPS4A, IPO11, VPS26C, DLC1, CPNE2, HS1BP3, EIF2B2, RPP25, INF2, BRI3, CDC37, RGCC, ZMAT3, MAN1C1, CCDC88C, BMP2K, ESYT1, SLC2A8, SULF2, EIF4B, EDNRB, TBC1D4,
OSBPL7, KCNK10, EIF2B5, COL4A6, MDN1, CYP51A1, ARL8B, OSBP2, CYCS, SNX4, ADAM22, CFAP20DC, SCN3A, OPRK1, ENTPD6, NSDHL, EIF3E, EPS15L1, ABCA5, AHRR, AP2M1, NETO2, MACROH2A1, CCT6A, TRIM16,
MTDH, TUBA1A, CHD3, TNFRSF11B, ANKS1A, SLC12A2, CDC42EP3, BMERB1, SARNP, ALX1, SLC25A1, RNF144A, NIPSNAP2, PGF, KLF6, IRAG2, MPP1, METAP2, IFRD1, TOX3, SVIL, LAP3, WFS1, CRACD, HOXD8,
IQSEC3, DCUN1D4, MTFP1, NOL12, NCOR1, RALGAPA2, KCNMB3, NIPSNAP3A, PHLDA1, CRACR2B, GFM1, TRAF3IP2, KCTD12, STAP1, STRBP, SNAPC3, CD109, SF3B2, FAM78A, BASP1, ANGPT2, ANKMY2, MFSD1, KANK4, ABITRAM,
REG4, CSNK2A2, CSRP2, MMD, HINT1, IL17RD, NISCH, RABIF, PABPC1, RNASE1, PIP4K2A, ZDHHC21, MYOF, RRP36, SVIP, TMEM222, NKD2, ATP6V1B2, TSHZ1, ENOPH1, GNG2, SNAI1, CD209, SP6, RAP1GDS1,
VPS36, GAB1, SIRT2, COMMD1, BCOR, NAA30, SPPL2A, ATP5MC3, VIM, ITGB1BP1, KIF1C, MITD1, TNXA, DOK3, RPS19BP1, CSTB, SLC30A1, CYSLTR2, CACNB2, MYLK2, ARFIP1, PON2, INTS6L, RPL36A, GGCT,
MARS2, DHCR7, HOXB4, CMKLR2, LONRF1, HOXB7, NAPB, STEAP1, PLEKHG5, HSP90AA1, NKD1, CSGALNACT1, ATP1B3, VIPR1, GCLM, MSMO1, SELL, GNPAT, STRN4, MYPN, ZNG1C, DDRGK1, SPTA1, NREP, PPCDC,
NFATC2, MTHFR, TAC1, C3AR1, JPH1, TUBB2A, SYN2, ZPR1, PNN, TMSB4X, DOCK8, CDKAL1, THSD1, PHLDB2, SLC5A6, MAD2L1BP, TUBA1C, FAM241A, HES6, SYT1, RAB33B, POU2F2, LPAR6, DUSP14, LXN,
RRAGA, HNRNPDL, DHCR24, MALT1, ARHGAP45, LIPA, CHRM3, ALG1L2, NPY5R, EIF5, RASSF1, STC1, CD69, NOTCH4, GLOD4, SLC16A7, DCAF12L1, SEC11C, GGTA1, FAM89A, ARHGAP18, FEZ1, GYG1, OPTN, PRR5L,
ACTN1, CCND1, CAPZB, SPATA13, ARHGAP17, PRDM8, PXN, ACACA, HOXD9, KCNE3, ZFC3H1, FAM50A, PABPC3, TMEM158, BCL6B, ANKHD1, SLC24A4, TCTN3, SPATA7, DROSHA, RAP1BL, SMARCD1, ZFAND6, POC1B-GALNT4, ORC5,
PKIG, CEP43, HAPLN1, MEOX1, SEMA6A, MOB4, GNG11, SLC7A7, PDE1A, CD36, CMKLR1, STEAP1B, EIF4A3, SLC35A3, MAP1B, RGS12, RAPGEF4, FKBP1A, UQCRHL, CPEB2, GM2A, IL1B, TTC14, LTA4H, PTRH2,
EOLA1, TRAF7, CDKN1A, STIM2, VAV3, SCAMP2, PPP1R18, AMOTL1, ODF2L, MCUB, FXN, MROH2B, STAB2, CPEB4, RGMB, PACS2, CDCA7, ZNG1F, BCL2, AP2A2, MGMT, UBXN10, SMYD2, MED10, CLTA,
YWHAB, APOD, CCL8, NLK, DCAF12L2, CCDC97, AVL9, RASSF2, SLC38A6, NOPCHAP1, PABPC4, TM2D2, ANKHD1-EIF4EBP3, SMOC1, CRY1, RADX, RAB7A, REEP1, RPS13, TNFRSF19, TRIM16L, SMAGP, UBE2E2, TRPC6, PWP1,
DYSF, RELL1, ARHGEF26, PAK1IP1, ACKR3, DYNC1LI1, DUSP22, EIF2S3B, IGF2R, HTR1F, SIRAL1, CCDC178, ZNG1E, ACOX1, ACBD6, EOGT, EPHX4, NFRKB, CNTNAP3C, ENTREP2, PDE6D, PPP1R16B, ABCC2, SLF2, ICAM2,
NFIB, LRCH2, NDFIP2, COLGALT1, TG, SAXO6, CEP112, PPARD, FBXL5, CAST, ICOSLG, AGTPBP1, RBM24, CFAP20, GRK5, MMP15, MYO1B, RNF157, SEL1L3, PPP2R3A, NPL, ELOVL1, NUDT10, GFOD2, KRR1,
SNW1, SH3GL2, MOSPD1, ABCG2, ZUP1, IDH3B, PLA2G4C, KPNB1, HID1, FAM107A, DACT1, CTSA, EIF2S3, FSCN1, FOSL1, GRINA, MLEC, LRRTM2, COMMD8, PMVK, SCN3B, FAM124B, MRPL1, CMTM7, ARPC1A,
WDR86, TMCC1, SLC25A52, DBNDD1, IL16, PEAK1, CIBAR1, TCF25, CHN1, FAM204A, SIPA1L2, PAQR7, LYRM1, PLBD2, DRG1, PODXL, LYVE1, CCNYL3, ACSS1, TMEM44, PCYT2, SMTN, EIF3F, LPCAT1, ABCA8,
CCDC86, IMMT, XPNPEP1, CCNYL1, MTCL3, SRSF7, CHRNA7, TTC9, VAC14, APOB, BORCS7, CMAS, GPN1, EPB41L2, CARD10, STARD5, AGPAT5, MYO5C, UTP4, FARP1, FCMR, LGI2, BRMS1, ANXA2R, PHLDB3,
DDX39A, DDX39B, MAN1A1, IL1A, SH3PXD2A, NUDT14, NENF, GDI2, PGD, MOB3C, ARFRP1, MROH1, REPS2, SQLE, TRPS1, CCNI, ZNF641, CAVIN2, PROX1, EIF5B, DNAJC8, NAMPT, NPTN, SLC2A6, SRP72,
GALNT4, CDH12, SCN4B, JCAD, PDE2A, PRKCH, TPMT, IL10RB, BAALC, MAB21L1, NHSL1, SLC16A6, TACC2, MMP1, CTNS, MPP4, OS9, MLF1, IDH3A, PELI1, TXLNB, ST3GAL1, CCNC, FGF2, TUBB,
GPS2, LDHB, TAB2, ITGA9, ZFP36L1, TTC1, C1QTNF4, MRC1, DKK2, STX6, PMP22, OXA1L, TIMM22, SLC39A8, CELF2, TIMM50, PAX3, ATP9A, BRMS1L, ATP5F1B, PLLP, GAS2L3, APBA1, COMMD9, ZNF35,
APOLD1, ELAVL2, BCAP31, KIF2A, ETV4, TP53I11, GMFG, PAM, STIM1, FABP5P3, CSK, DENND2B, WASHC2C, PTPRM, GPM6A, GRAP, PPP2R2C, EI24, TCEAL1, PACC1, TRDMT1, USP36, B4GALT5, COPRS, CHRFAM7A,
SLC35G1, RPS6KA2, GCOM1, PRND, CPT1C, DOCK10, FGF16, CCNYL2, ADSL, FAM135A, CA2, MET, ECSCR, DCK, LPL, MSTO1, ZDHHC9, NLN, UTRN, MAP3K11, AP5Z1, SMTNL1, IBA57, CYP1A1, CCL15,
MYZAP, HDAC4, POLR2M, MAST2, CCRL2, TEX261, LDLRAP1, CLIP1, AK3, CYB5A, ARL2BP, DHRS7, UQCRH, MEMO1, DMAC2L, PIM3, CALM1, CPVL, ADD3, EZR, PWWP3B, MTCH2, MRPS25, TIPE1, PCDHGB2,
OSBPL10, RTCA, MFAP3L, ZDHHC6, CNTNAP3, DTX4, LYN, ZFYVE21, ABCA1, KRT36, GDE1, ZNF780A, HSPE1, PALM2AKAP2, TLL2, RPL7, MVD, NEURL1B, MAP2K1, TRIO, FGL1, RGS10, JAG2, MIPEP, ABLIM3,
RAB11A, HES1, STARD3, CAV2, ATP6V0E1, CORO2B, CCDC137, EXOC6, ATP5PB, TACC1, SHE, ZNG1B, LRCH1, ALAS1, CCL23, FIG4, HMOX2, INKA2, NIPSNAP3B, SLC35E4, DCLK2, SH3BGRL3, ZIC3, STXBP5, CCDC88A,
VDAC3, TNPO2, DUSP4, HOXD3, NEU1, ZNF583, DNMT3A, MOB3A, ARG2, ZNF878, NLGN1, DYRK4, SPNS1, CYB5R1, HMOX1, ABCF3, HOXA11, CYSTM1, TSPAN15, DCTN2, TRIB2, TBC1D8, RPL21, DPEP1, PCLO,
SPRING1, COTL1, TUBA1B, LRP5, COL4A4, SFXN2, GRAPL, PDRG1, LTB, ITM2A, PLEKHG1, STK25, COLEC12, SH3BP5, KATNAL1, HPS1, GRID2, ITPRIPL1, SLC41A1, ODF2, THUMPD2, SOST, MTMR12, CHST15, RAB3C,
NDUFS3, SACS, CNPPD1, PAQR3, RBMS3, MAP4K5, MINDY2, MTG1, ETS1, SLC2A1, MATR3, HDX, PON3, RHOJ, KCNK3, ECM1, WASF2, CORO1C, CCT5, CRACR2A, BRD9, SUCLG2, SAT1, IQSEC1, TCN2,
SLCO2B1, AMDHD2, RP9, CPNE1, FLCN, PPP1R7, L2HGDH, PRKD2, SCHIP1, TUBB2B, PRNP, SLC25A5, KIFAP3, ABCF1, DLGAP4, RANGRF, SNTB1, TMPRSS13, TUBG1, VIT, PDCD10, IDH1, MRPL35, BMAL2, RBM3,
DBI, HYCC1, RBM34, HECTD3, SESN3, CTTN, ASAH1, VTI1A, ALG1, TNFRSF4, AP1S2, SPOCK3, INO80C, UTP14C, NGLY1, SETD3, IGFBP6, HUWE1, PINX1, CASZ1, INPP4A, SRPK2, AR, SAT2, VWA2,
LAPTM5, TMEM70, TOLLIP, RCSD1, FDPS, BRCC3, NOL7, SOX7, CACYBP, MOB3B, ST3GAL5, HS3ST3B1, CD200, PEA15, PRR29, RAB30, IPMK, DCLK1, VWA5B2, DCBLD1, MRPS9, KANK3, TTC3, TTC39A, KIAA0040,
EPS8L1, OLA1, PITPNB, RTN4, THOP1, TPM3, HSPD1, HOPX, EIF2S2, DCTN1, MAPRE2, RAPH1, NAPA, PRL, STAC, ROBO1, DNAJC5, SH3BGRL2, USP13, EPHB1, APCDD1, R3HDM1, SMARCE1, ABCA4, KARS1,
PKIA, CHN2, EIF4E, PHACTR1, PCBP2, ZNF366, MEF2C, LIN7A, PIGH, SHC1, PALD1, HOMER3, NQO1, VPS18, ITPR1, RPL36AL, PRRC2C, RPS23, ADPRS, PDE4B, KPNA2, WSB2, KIT, CA13, CD63,
RPF2, RNASE6, LHX6, ST6GALNAC1, EIF4G1, UNC5A, ACKR5, ADAMTS19, BAZ1A, DLG1, CPNE3, PEPD, PLPBP, NUBP1, AXIN2, LGR5, ACAT2, TRIML1, PNO1, SLC38A7, CAVIN3, SLC35C1, CDS2, NXPH3, NOX4,
CTSL, RNF19A, DNAAF6, LRRC55, MPP7, SPTAN1, VPS29, CDK5R1, KIAA0753, ATOX1, ZP2, SHANK2, N4BP3, LMBR1, GNAI3, RWDD1, FBXL2, HARS1, GLCE, CTHRC1, GNAI2, ETS2, CNTNAP3B, NOSTRIN, ATP6V0A1,
ARPC5L, IMP4, ACOT9, RPEL1, CCDC92, NFKBIE, LEF1, GLUL, NUDT11, FDFT1, HIF1A, AP1AR, TUBA4A, DHX32, PANK3, SNX9, LRRFIP1, FADS2, PPP1R9A, GSK3B, RTF2, RAP1B, ACOX3, PPM1H, NPC2,
CRMP1, DRC11, WIPF1, HOOK3, ETFA, FAS, LBR, UBTD1, ARL3, NTAN1, SNCA, KALRN, CASP7, SLC25A51, HSP90AA4P, TSPAN5, ZAP70, FUNDC1, GIMAP5, DAD1, MAP2K6, PNPLA3, DUSP3, SH2B3, RDH13,
UNC13B, CRYBG2, VPS26A, FAM76A, CD34, PRKRA, MAPK1, EEF1D, UPRT, CERT1, TTC13, NSRP1, CDH26, APLNR, LDLRAD3, SLC8B1, CYTH1, GPR143, EOLA2, CDKL1, EYA1, HOXB2, MYL6, PRXL2A, PIAS2,
GRAP2, CREG1, THOC1, SLC43A2, SLC38A12, BIN1, TMEM178A, NID2, TSC2, GPR68, ASPH, RPE, ARHGAP29, SCN9A, FAM13B, SEMA6B, RRAGC, LSS, PIP4K2B, UBE2F, HOMER1, CXCR2, CCNJL, ADORA2A, PRRG1,
PCDH12, SRARP, POLR3B, SSH2, NDST1, DENR, OLFML3, EGFL8, TMEM37, MUL1, SPRY1, ZNF346, CLN6, PUDP, PRDM1, AKTIP, UTP14A, DIAPH2, SMCO4, RPS7, RPL19, ATP6V0D1, FLVCR2, CREG2, ARHGEF11,
GGH, PRORP, RSU1, PGAP4, AFAP1L1, CD302, KLHL18

Study: PMC8664294
